Gene list: TBC1D22A-AS1
Species: Homo sapiens
Database: Enrichr library lncHUB lncRNA Co-Expression
Set type: genes whose expression correlates most with the named gene across public RNA-seq samples
Resource: https://amp.pharm.mssm.edu/lnchub/

Genes (100):
CCDC200, ADGRE2, TAS2R46, ETDC, RC3H1, TAS2R43, INO80D, BAZ2B, TAS2R19, ANKRD61, TNRC6B, NBPF19, VPS13B, HELB, ANKRD36, TMPPE, ATAD2B, TYW5, PROX2, SPDYE2, AGO3, SPDYE5, PIKFYVE, SPDYE1, SPDYE21,
HMBOX1, LRRC37A2, SPDYE6, VPS13C, SPDYE2B, KMT2D, GPR52, BDP1, GCNT7, ZNF808, TAS2R30, GAB3, TSSK4, ANKRD36B, MDM4, AGO4, ZNF460, CD160, TAS2R20, MYSM1, EBLN2, OGT, ZNF782, ANKRD44, USP15,
CNTRL, NAIP, NPIPB9, KMT2C, BTBD18, OCLM, SPDYE16, KANSL1, MIS18BP1, MPHOSPH9, ARID1B, TAS2R13, IRAK3, C11orf65, SMG1, SHPRH, POU5F2, ARL17B, TAS2R3, SPATA31G1, NUTM2G, BIN2, NPIPB8, RGL4, ZMYM6,
TAS2R31, ZNF207, TET2, TAS2R50, HELZ, MGA, ZNF852, DOCK2, KMT2A, WDFY2, RBM15, ZNF81, ARL17A, N4BP2L2, NKTR, LRRC37A, SPDYE9, S100Z, MYCBP2, RGS18, ANKAR, BIRC6, NPIPB5, PHIP, LCOR
